Organism: Homo sapiens
Source: Enrichr library DisGeNET
Set type: genes associated with a disease
Resource: https://www.disgenet.org

Genes (36):
SFTPA1 PLG F3 FN1 CASP9 GAA SSRP1 S100A11 SIPA1 ITGA2B AQP9 TREM1 IL1B SELE SLC9A6 ICAM1 IL10 MMP12 CYP4V2 IL6 TLR4 TLR1 TNF AGA TST1
GAPDH TLR2 SERPINH1 ADAMTS13 PRKAR1A SFTPA2 IL23A TLR6 CCDC6 FCGR2A ENO1

Set: Bacterial Endocarditis
